Organism: Drosophila melanogaster
Source: FlyEnrichr library GO Biological Process GeneRIF Predicted zscore
Set type: genes predicted for the term from their co-expression with genes already linked to it

Genes (54):
Akt, aop, babo, bves, cg, chinmo, cnk, Csk, Deaf1, E2f1, ena, fs(1)h, Ge-1, hep, Hipk, InR, Kdm2, kibra, kto, kuz, larp, Map205, mei-41, mld, msps,
Myc, Pak3, pds5, Pi3K92E, pnt, Prosap, RasGAP1, rin, robo1, scny, sd, shn, SMC1, Sos, Spc105R, spen, spi, sqd, sqz, Src42A, tara, tefu, trr, Unr, Vang,
wdb, wge, Wnt5, zfh1

Set: female courtship behavior (GO:0008050)
